morphogenesis of a polarized epithelium
Canis lupus familiaris, Gene Ontology annotations

The morphogenetic process in which the anatomical structures of a polarized epithelium are generated and organized. A polarized epithelium is an epithelium where the epithelial sheet is oriented with respect to the planar axis.

Identifier: GO:0001738
Synonyms: epithelial polarization
Parent terms: is a morphogenesis of an epithelium
Child terms with annotated genes: establishment of planar polarity (5); polarized epithelial cell differentiation (10)
Aspect: biological process
Evidence codes: IEA electronic annotation

Genes annotated directly (1):
- IFT54 (intraflagellar transport 54): involved in, IEA

Further genes annotated to more specific terms (15):
- MYO9A (myosin IXA)
- NHERF1 (NHERF family PDZ scaffold protein 1)
- SH3BP1 (SH3 domain binding protein 1)
- OPHN1 (oligophrenin 1)
- INTU (inturned planar cell polarity protein)
- RHOA (ras homolog family member A)
- CELSR1 (cadherin EGF LAG seven-pass G-type receptor 1)
- BRSK1 (BR serine/threonine kinase 1)
- ZDHHC7 (zinc finger DHHC-type palmitoyltransferase 7)
- WDR1 (WD repeat domain 1)
- CDC42 (cell division cycle 42)
- RAB10 (RAB10, member RAS oncogene family)
- NPHP1 (nephrocystin 1)
- SYNE4 (spectrin repeat containing nuclear envelope family member 4)
- CAMSAP3 (calmodulin regulated spectrin associated protein family member 3)
